# Pritelivir

Organism: Homo sapiens
Source: Probes & Drugs

Targets (9):
- CA1 (carbonic anhydrase 1): biochemical pActivity 6.49
- CA12 (carbonic anhydrase 12): biochemical pActivity 7.11
- CA2 (carbonic anhydrase 2): biochemical pActivity 6.8
- CA5A (carbonic anhydrase 5A): biochemical pActivity 6.32
- CA5B (carbonic anhydrase 5B): biochemical pActivity 6.41
- CA9 (carbonic anhydrase 9): biochemical pActivity 7.09
- HELI: inhibitor; drug target
- UL52: inhibitor; drug target
- UL8: inhibitor; drug target
